Organism: Homo sapiens
Source: TFLink, small- and large-scale evidence (part 2 of 5)

Targets, continued:
DCBLD1, FNBP1L, TOR3A, DKFZp434P228, THUMPD3, PXT1, DOK1, NOSTRIN, ENDOU, ALKBH6, ACER2, SENP8, SESN2, DTWD1, CCDC137, KRT18, IRF3, PGAP6, MRPS21, ECI1, COPZ1, DLG5, SSC5D, LYAR, CRACDL,
SMAD5, ENOSF1, DUSP22, TMEM178B, MMP8, TNC, SIAH2, H2BC17, DRC1, CROT, CBR4, GRB7, PCIF1, PLS1, DAXX, TRIM58, RERG, OR10A2, TMEM191C, CASKIN2, TMEM86B, STPG1, SAAL1, SNCAIP, LRFN4,
ATG4D, TECRL, CRPPA, TMTC1, SLC25A27, HLA-C, GABRQ, E2F8, MIGA2, APOL3, EIF3A, ENY2, LOC645967, MECOM, ZFTRAF1, U2AF1L4, DGKD, EEF1E1-BLOC1S5, ARF1, TM4SF19, FAM168B, CSNK1G2, THRA, GPR35, NOP14,
PURG, BCAS4, NSD2, ZNF85, CLDN14, SIGLECL1, RAB24, RNF169, SLC24A1, AMOT, SCN2B, GBX2, TYW5, PPP4R1, GLCCI1, NES, PCMTD2, GRID2IP, GABBR1, TM9SF4, PPP1R8, GPAT4, OPRL1, CTNND1, NPPC,
CPLX3, XPO5, GTPBP1, SUPV3L1, WNT9A, APPBP2, GINS1, SLC35F5, SIX1, CDKN2B, MED28, PHACTR2, ZFYVE26, C1orf232, TUBG2, SRP54, AQP11, PHRF1, TMEM135, STRBP, CAMSAP1, MTHFS, MED14, BRDT, DBNDD1,
TM7SF3, PDPR, DLX3, ANKRD40CL, CFL1, LAT, METTL3, ZNF146, PABIR3, BAMBI, HEPH, NOP9, CSDC2, KLHDC9, INTS5, RASA3, TTC23L, MMRN2, RNF214, HCFC2, FAM227A, RHOC, GATD1, TMEM121, EEF1B2,
MUC5B, BRF2, ALDH3B1, TDRD3, SUSD4, SORCS2, APEH, FAM81A, ELOF1, RANBP9, PIGV, TPH2, ANKRD27, FREM1, CLCN7, PREX1, ARID5B, DCDC2, POLE, IDNK, CRB3, SMYD5, ZFP64, TRIM37, EIF4A2,
APIP, DCTD, TTC32, OVGP1, OR4N2, PLXND1, COX10, BPHL, NAGA, LRRC31, ATG4B, BANP, NCOA4, FBXO42, HSBP1, SIRT2, DTNB, TGFB2, ABTB1, SZT2, RAB30, XIAP, GLIPR2, PLEKHH3, NDUFS5,
DNAH3, CHN2, EXOC4, FMNL2, PLCH2, NATD1, BUD23, NBR1, SIM2, ERCC6L2, RBM5, FAM234A, FREM2, TMPRSS13, ENTREP2, TPR, C14orf132, EFCAB14, PTX3, TCHP, URGCP-MRPS24, MFSD2B, SOS1, EFCAB13, PAPSS2,
MPRIP, LRRC8A, LHX4, PSMD7, DHX33, AHSG, LRRC39, DOK6, ZNF23, TOP6BL, CHST1, GPBP1, CRHR1, FAM117A, ZFP69B, TAGLN2, DRC5, DUSP8, RASSF1, KIFAP3, LETMD1, AK9, ZNF280C, VSIR, IZUMO4,
MARCO, UQCRB, RTCA, ASRGL1, SH3RF1, OSGIN1, OPN5, BTG1, PPP1R3F, PPP5C, TRIM15, HEBP2, PINK1, WFDC3, TRABD, NUP133, GAL3ST3, SMARCD3, ZNF177, SLC2A14, ATAD1, ZDHHC14, GPN1, CTSG, CEP89,
TLE5, NXPE1, ASB13, AP3B1, TASOR, IFRD1, SUN2, NREP, FUT3, DONSON, BMAL2, MTX2, COX17, CHP1, COPRS, MTIF2, CHST7, ST3GAL3, PPP1R36, PAPSS1, FPR2, ACKR3, TGFBR2, FAM194C, ARPC1B,
ABCB4, IFT140, RNF144A, TAPT1, PPM1K, SPATA18, PDS5B, MTG1, SHB, HOXC11, LMTK2, CALHM4, ALMS1, TIMM8B, TTYH3, GPHRB, NAA80, KYAT1, SGMS2, RBM45, MAPK15, KMT2C, CCDC57, ERBIN, PTGFRN,
ERI1, CRLF3, SYF2, NUMBL, MTERF4, HCST, TAF15, STRIP2, SLC25A14, RNASEH2B, EIF2AK4, EWSR1, UQCRC1, ZNF607, CLGN, NUCLEOLIN, HYCC1, ADRM1, SCN1A, POLR3B, RHOD, PSTPIP2, FBXW4, ADD3, ATOX1,
EHBP1L1, ZFYVE9, HSPD1, FAM216A, ATP6V1C2, PCED1A, TTC16, TEX36, MIR9-1HG, SP2, ADH5, TSPAN12, RTF1, ALDH18A1, RILPL2, PXDN, EIF2B5, ZNF18, COG7, PPP5D1P, SLC17A8, ZNF92, KANK2, STAT5B, FRMD6,
SELENOH, CLCNKB, HRH3, EHMT1, AIFM3, HSD17B11, MAOA, PHKA1, FGFBP1, NOL11, ZNF10, UBR3, LRRC61, ZNF670, POLR2J3, UNC93A, BPIFB1, ZNF532, CACFD1, EGLN1, ABCC12, PAK3, TMPRSS9, PRKCG, RIPK2,
MCRS1, HTR6, HPCAL1, TUBA8, TRIP13, GALNT12, INAFM2, EPB41, DDX17, INHA, PMS2, APRT, SH3BP5, ACP6, EMP3, DNAJB13, PLK1, UBA52, GRAMD2B, PYROXD2, CHM, SIK3, NET1, M1AP, DPYSL4,
GINS3, LRP5L, HS3ST3B1, MTERF1, MAB21L4, DNASE1L2, PHF24, ZNF248, ART4, NPHP4, CPPED1, B4GALT4, KCNK10, ZSWIM1, FAM222A, VEGFA, TSPAN19, CHDH, PHYKPL, P2RY11, APELA, IQCN, POMZP3, GPR161, SEC23B,
ZNF736, LLGL2, PLCXD2, SOX1, RABGGTA, CENPL, TXNDC17, TAF1C, SURF2, TOMM70, FAM177A1, GPR61, FAM114A1, IL2, ITIH2, LRIF1, CENPS, BRD10, TRIM29, LIG3, HOXA13, CGN, PLD5, EED, SLC25A42,
MKS1, GNB4, IRX3, IGFBP2, TMEM79, VPS29, ESRRA, PEBP1, PDCD6IP, COL8A1, DDX5, TAF9, SIGIRR, SPR, ESAM, SAMD9, AAK1, KREMEN2, C14orf93, ALPL, PPP3R1, LRRC3, SRPRB, ELK4, HOXD1,
COX5A, SMARCA5, SOHLH2, FAM193B, JAK1, GHRL, SLC35E4, TNFRSF10D, ZNF284, AFG2B, SLC17A9, HIVEP2, G3BP1, CBY1, CHAC2, NSUN4, BCL6B, ATG12, GJA1, PTDSS2, RPL41, HAUS8, JAG1, KANK3, MORF4L1,
GABRD, MLXIPL, COL24A1, SLC25A33, GGA2, PCGF5, PPP2CA, CETN2, KIF5A, CENPI, HDGF, GIT2, AKAP5, RAB11FIP4, B3GALT6, FAM180B, SERPINI1, EIF4G2, SOX12, EXD2, HAMP, NKPD1, LACC1, KIFBP, SLC4A8,
CLK1, ATXN1, SPRYD4, ZFP90, ZNF17, KMT2A, PCDHGA9, TXNL4B, SCLY, TRAV10, ELL, CEPT1, RFT1, TIPIN, ILKAP, RELT, DEDD, SNRNP27, HASPIN, MYEF2, APOA5, SLC12A2, TMEM221, EXT2, ZNF639,
DSC2, UNC79, ANAPC1, ZHX3, GHDC, PARP16, MCCC1, MRPS23, ST6GALNAC4, EXT1, DDX39A, HSPB1, MIB1, ITPR2, LRRK1, PHC1, ABHD5, CD2AP, PRPF8, UBXN8, IL6ST, NRARP, ZC3H3, ING4, IER2,
NDUFA12, DUS3L, TKTL1, ZNF562, CCNQ, ZNF239, NIPSNAP1, SPRTN, NDUFB6, ALG6, NPPB, CYBRD1, HYLS1, ZNF776, DIP2C, STK32A, FTCD, LACTB2, C17orf58, EPB41L4B, BCS1L, SLC39A1, IFIT5, SCARB2, NPTX2,
ABCG5, CRIP2, EFR3A, LTB4R, SPDL1, MKX, MTNAP1, CRIPT, C19orf47, PPIA, ERAL1, CRKL, MARCHF5, THAP5, RIN1, CTDP1, SLC37A3, DNAI1, CYFIP2, SPTLC1, ZKSCAN3, MYOM1, PCYOX1L, RERE, MANSC1,
STKLD1, MTURN, CCDC9B, CENPW, DNAAF3, TLE3, RMP64, ANGPT1, ARK2N, CHPT1, LRRC9, GPM6A, ZNF706, PSMB3, ZNF79, PAFAH1B1, CYP26A1, H2BC18, TPCN2, TESK1, TSLIG3A, CHERP, PLP2, TYRO3, SPAG16,
GPSM1, GUCA2A, RAMP3, TSPAN1, TP53I13, CPAP, COPS3, RIN2, RNASEH2C, SMNDC1, ANKH, EDAR, HOMER1, EXO1, XBP1, LGR5, ZNF674, UTP15, PLEKHA2, CCNB1, LSM4, TAF1, SRSF11, SMPD4, ALG2,
FBXO44, CHCHD7, RNF186, RNF217, GDPD5, ZNF713, PPARG, TEX264, EPN1, ATN1, GOLM1, CCT6B, NEIL1, CHRM3, HMBS, NBN, GNL1, PASK, HSPA9, FAT4, RLIM, ATP13A2, LAMTOR1, RUVBL2, CEBPE,
UPF3A, ARHGEF37, MEPCE, MMP15, EXOSC6, CREB3, BTF3L4, ZNF862, VASH1, ERCC1, F5, ZFP91, PINX1, PATZ1, NUBP2, KLHL22, EEF1AKMT1, ZNF600, EIF2AK3, TWNK, ZNF275, CLEC11A, MAGT1, NLRP14, UQCC6,
BYSL, AGPAT2, PUDP, OR2AP1, LSR, ZNF493, CHCHD1, BLOC1S1, THEM6, NPAS3, MYL11, GIMAP8, NTN4, BLM, PRDM1, TMEM33, GFOD1, RBL2, CARHSP1, MCM9, NABP2, BAG4, NDUFA9, CENPN, LGALS12,
VMO1, ACVR1C, LINC02693, ZNF77, TMEM106C, PHYHD1, MIPOL1, ANKRD26, ST7L, SHOC1, BLTP2, UVRAG, CENPB, TMEM64, CHST12, SMC3, DNAJC1, FHL2, KCTD15, TRAIP, ZNF846, WDR3, PSORS1C1, NEDD9, ATP6V0D1,
RRN3, LAD1, VRTN, YY1AP1, NDUFA5, AKT3, TSKU, STYX, C2orf69, ACTR3, COX6A1, LOC102724159, PLEKHA6, TCTN2, KNTC1, SMC1B, PDE6D, MSANTD4, SLC2A8, NUDT4, STK35, LIPG, IGLV6-57, PTCH1, NPDC1,
HTR7, THUMPD1, APOF, STK40, SMG1, FCF1, QNG1, POMGNT1, STRA6, DND1, ACBD6, CDCA7L, CNOT6, BCL7C, MXD3, LYPLAL1, ECD, SLC9A7, HPDL, TAF7, ZNF414, NSG1, STARD5, LBR, SNN,
THNSL2, TALDO1, SLC22A15, RPRD1B, RWDD2A, CNOT7, NT5DC3, TTL, PRMT3, PBLD, ZNF491, ANKRD44, EDC4, EPOP, GJB1, ZNF233, DARS2, FTSJ1, MED15, SLC18B1, HR, ZCWPW2, CTNNAL1, SNX3, KCNQ5,
MYBPC1, POMK, KCNN3, WNT7B, EOMES, ZFR, MED16, HDAC3, GALM, MAK16, MTRF1, TXNDC12, TUBGCP4, FOXJ2, TATDN1, SURF1, RNASE11, EIF2B3, SLFN5, BFAR, DPP4, WFS1, DUSP2, ETV5, SNAPC4,
TTC39A, ABCA5, ABCA2, MAD2L1, CC2D1B, ATRNL1, ADGRB2, VPS16, COX16, C13orf46, AGFG1, NAA16, PDK3, TACC3, SUCLG2, SFT2D1, PRDX6, MEX3D, CHCT1, WASHC2A, PNPT1, BTG2, OGDH, PAQR4, DGKG,
FOXN4, NIPBL, ZNF669, GPR156, SLC17A5, RAMP1, MRPL12, CSNK1G3, RNASE4, LEMD2, NUP155, PGM1, JPT2, VTI1A, PLCG1, GARRE1, ANKS1B, KHDC1, KLRG1, SCD5, DNAJC8, DDHD2, ACOT7, ANKRD49, ACSF3,
TMEM63B, BTBD8, PLXNB2, VWA1, CDKL4, G6PD, BEST2, KIAA2013, PANO1, VBP1, DDX10, FGFR1, DNMT1, NIPA1, STEAP2, SLC35B2, STARD4, GLYATL1, NRBF2, STX7, MYBPH, LIMCH1, TRAPPC8, NKAIN1, TSPOAP1,
LAMTOR5, ZNF619, TIMM44, USP28, RPL37A, WIPF3, DLD, GANC, FZR1, PYGB, RALY, RAB33A, SLC5A11, COL9A3, CERS1, POLH, ENOX1, RHEB, SAXO5, LPAR2, FEZ2, SCAF8, KBTBD3, RC3H1, KATNB1,
FGA, RTKN, THSD7A, PACSIN2, PHKG2, MTMR3, GJC3, WBP2NL, SSR3, IGKV1OR2-108, GNL2, CHODL, RABGAP1, SAP130, SEPTIN8, ZNF813, DIDO1, PITPNA, COQ4, CLN3, VPS37A, DRGX, NAT9, RPSA, AP2A2,
ZNF775, FGD4, NPTN, PLA2G6, ZBTB25, POMGNT2, CFTR, MEAF6, KRTAP2-3, CAT, TEX10, CXorf66, WHRN, ZWILCH, OR5I1, MT-CO1, TNK2, GAREM2, ZBTB7A, CNDP2, PLEK2, RCAN3, FIP1L1, WDR33, JPH4,
COL5A3, PEMT, RNF26, GOSR1, GABRA6, OSGIN2, MYG1, SLU7, HMOX2, KLRD1, PRPF4, DUSP19, SNAP29, LOC102724560, SQLE, SPMIP2, DCAF1, LCN6, RASSF3, KICS2, CHSY1, PDE1A, RPL12, IL5RA, SINHCAF,
FRMPD4, SVBP, PIN1, BST1, KLF16, JAGN1, STX11, EIF4EBP1, LMLN, L3MBTL1, MRPL35, C1orf122, ATP5MC1, VPS41, DICER1, NAGPA, UPF2, DNAH8, PLK3, TRIM11, EPS15, BDH2, SULF1, ZNF544, PON1,
ZNF91, HDGFL2, AHCY, SRI, EPS8L3, SLC39A5, ACSL3, PANK3, GJC2, GMPR2, WWP1, BNIPL, ADRA2B, SIL1, PIGW, PPP6C, RNF212B, TMED3, NDUFB3, CBFA2T3, KMT2B, NBPF19, ROM1, LNPEP, CHKB-CPT1B,
TGFB1, PRKAG2, PTMA, WARS1, IFT25, LATS1, MYH10, PLA2G2A, TPP2, DNAJC25, MYO19, FST, KCNMB4, MRAS, PPP1R1C, PDZD2, TRIT1, ZNF511, CD8A, PTMS, U2AF2, CREBZF, USP45, ZNF771, DNAH7,
GABPA, PABPN1, MME, QTRT1, LSM5, RAB11FIP3, TNFSF10, RHOB, SEL1L, SLC38A5, CDHR4, TLCD1, TMCO4, ICAM5, IL4I1, TDRD10, BBS5, IKBIP, PMEL, PAIP2, MICOS13, IL3RA, FCHO2, TBXAS1, WDR6,
HNRNPR, ZFC3H1, ZNF324, SLC26A11, ST8SIA4, TRBV7-7, TMT1A, THOC6, MYO1C, MORN4, SAT1, FIS1, GTF3C1, COXFA4L3, ETV3, TEX2, CEP290, SNPH, KARS1, GPR6, ERV3-1, DSE, HLA-DOA, SP110, GLB1L3,
TGIF1, ZNF227, MAST4, RGMA, WDR53, IL11RA, SATB2, PATL1, MEIS1, TMEM230, USO1, NT5C, ISG20, GFRA2, MMP26, BTBD10, GALNT6, LYN, C22orf23, KRTAP1-1, COTL1, PKIA, GABBR2, ETFDH, PROM2,
ANKRD23, FANCL, ZNF431, DESI2, ADAM33, TTF2, FITM2, OGT, VOPP1, VSIG1, PEDS1-UBE2V1, ZNF280D, PRR27, PDP1, DYNLT4, HELZ, FAM131B, CCDC191, LRRCC1, MRPL1, CALM3, RASA1, SNRPA1, SLC66A2, RAET1L,
GRSF1, METTL13, DKC1, AHDC1, RPE, GNB1L, HTR5A, SPMIP1, SCAMP2, RGS5, CFAP119, KAT2A, SLCO5A1, ZNF57, VTA1, SOAT1, PPP1R11, SCYL1, TRMT10B, ZNF32, UTP6, CBLN3, TEX44, COL14A1, NOL4L,
SLC61A1, KCTD8, PLEKHA7, PDZD11, IRGQ, TTC4, EAPP, CPT1A, IRS4, ZNF22, CCDC7, CENPF, PID1, MYO9A, HID1, MAPK8IP2, CYP4V2, AASS, RHOBTB1, DBF4, CREM, MUTYH, CIC, KRIT1, RPS11,
LRRIQ3, ATRIP, GRIPAP1, TMEM53, PROSER1, TLR3, GRM4, PARP4, FAM185A, TTC8, OXER1, STOML2, PMEPA1, NCAPG, P3H4, MT3, TENT4B, CEND1, ENPP5, EIF4H, NEIL2, LRRC24, SSBP2, PET100, TSPAN31,
HEPACAM, CCND3, DDX41, PIK3C3, FOXP2, IRF9, MLPH, MOCOS, LRRC8E, DYNLT3, PPP2R2C, ALG9, CFAP58, KIF1B, MYCBP, SGSM3, ZNF251, SGMS1, SLC2A11, SOST, SNAPC1, CDK12, SMDT1, FRS2, SIDT1,
RGS4, FCRLA, METTL6, MRPS18C, IDH3B, EI24, NFIB, NLRP12, ATOH1, EIF2AK1, ZNF71, FAM181B, CRIP1, GPC6, C1orf52, USP16, SLC48A1, PLAAT1, SULF2, ADH4, CD300LG, DPH6, COX7C, C1QL4, SHANK2,
METTL9, PRCD, LRBA, CCDC112, SLC25A46, ATRX, DMGDH, GNAI3, MBOAT1, SHF, GGA3, XRCC2, DHRS11, KCNJ11, TICAM2, FUCA2, SIN3B, AANAT, NR2F2, FOXJ3, ALX1, SNRPB2, LDLRAP1, KIFC1, ZNF396,
SERPINB8, TMEM107, SLC47A2, HPS3, PANK4, DCUN1D5, SLC51B, AUNIP, TNFSF4, PTTG1IP, NEK5, NR1D1, CHD3, NME1, ATXN2, AOAH, EVA1A, TRAJ7, OFD1, STK32C, FGFRL1, GLIS2, CYREN, DLX5, NUMB,
UGGT2, TES, TRAP1, TMEM192, TMEM175, OXA1L, WASF3, AKAP13, INPP5K, LY6H, DDX49, ZNF506, CTNS, CBX6, GRINA, GXYLT2, SNCG, PLEKHF2, SPINDOC, PLEKHA1, RCOR1, ANKS4B, DUOXA1, URB2, LZTR1,
EDARADD, AGPAT4, NT5C2, ZNF518B, MC5R, ICE2, GPC1, TMEM45A, BCL6, TMX3, IFITM3, TMEM242, ACADVL, USP34, CD34, KL, CFB, ZNF570, TMEM41B, LTK, SEC61A2, ZNG1A, TOX4, GPT, RSRC1,
RNF182, IFT38, PEX19, CA2, LRR1, FOXN3, TGDS, WNT5B, TOR4A, FUBP3, MATN4, ATP6V0E2, IARS2, DCDC2B, FBXO16, KANSL1L, IGLV3-10, APOM, BMP4, MB, DHX40, GPR45, RPS2, TMEM196, DCLRE1A,
TRIQK, SEC24C, STAMBPL1, CAMTA1, MTUS2, SARDH, PTTG2, IRX5, C1GALT1C1L, NOAZFP, FGFR1OP2, UBE2L5, ALDH7A1, BCAM, EIF2S3, RNF34, PIBF1, TUBAL3, BPGM, PBXIP1, ZNF786, RANGAP1, MTAP, TIMM8A, NARF,
ZNF586, HCRTR2, LCN12, COX7A2, GRIK5, SYNPO, CDK11A, OXTR, PRKCA, GOLGA7B, AKAP8L, CIMAP3, CLHC1, MAP3K12, ZNF268, ATP10D, CCAR1, PUM2, CCDC33, ZBTB16, COQ8A, LGALS9, MEP1A, MACROH2A1, LRRC14,
IFITM2, STYXL2, ATP5PB, POP4, CSNK1G1, OGDHL, NWD2, GADD45B, WASF2, VSTM2L, TEN1, NPRL2, MYDGF, SMYD4, IRS2, MAN1C1, ADAMTS6, BAIAP2L2, AIP, ABLIM2, STXBP5, ASH1L, ITGB5, FOLH1, TRBV30,
ZNF808, DIXDC1, ADK, AP4M1, FOXA1, ANKRD22, ARRB1, MED24, ADHFE1, KIN, SSU72, TIMM17A, VCF1, LPAR1, EFCAB7, ZNF404, TTC9C, MT1E, YDJC, DHRS4, CWF19L2, ARPIN, CBLB, MST1, EMD,
LOXL4, ADAMTS9, FRYL, CAPNS1, TLCD3A, NDUFS7, GOLPH3L, RNF14, CNNM4, E4F1, ARMC6, IGSF1, ELF2, KCNK3, CKLF-CMTM1, RP1, PACS2, ANP32E, ARHGEF38, YWHAB, CARMIL3, DUSP9, GSTO1, PKP1, EPHX2,
ZNF214, EIF3B, TGFBR3, PDE9A, PTGS2, MCU, SNX27, EDF1, PTPRB, ANP32B, PRIMPOL, KEAP1, GRAMD4, FSIP2, ALDH3A2, RNF5, TMTC3, DNAJB1, GM2A, CADM2, ZDHHC4, VCF2, ENC1, C6orf89, EMC3,
MAD2L2, TRIM2, KASH5, NDUFV3, SEMA4A, WNT3, ZNF738, SIPA1L3, PRTN3, MTX1, FASTKD2, PDE8B, LARP4B, ZNF593, ING2, LIMD2, ZNF200, SLC6A19, TRIM67, C4orf33, NT5M, LRGUK, CD82, KLHL36, LGALS1,
TOMM34, PKD1, GRIK3, PDCD7, TTC21B, GXYLT1, ZNF461, SUOX, ABHD4, ABHD6, CCNJL, TXLNA, CSPP1, APMAP, ARHGAP25, PHLDB2, UBE4A, UBAP2, PRXL2B, DMAC2L, KIF3A, WBP11, CNOT6L, CFAP69, KIAA1549,
GEMIN6, DCUN1D1, BRAP, GPR137, WDCP, ETV2, CASP5, LOC400499, ARL9, KCNAB1, PADI4, BUD13, DACT1, SPATA33, MAN2B1, C11orf98, ANXA5, CCDC22, TRAPPC14, S100B, ZNF197, BAK1, HPS4, B3GNT7, DVL2,
ARL2, PPIH, VKORC1, LPAR5, CAPN2, MYRIP, ASTL, MRPS17, ZNF700, IMMP2L, TOPBP1, CHRNG, ANKEF1, TMEM253, CDK10, GTSF1, KIF14, SLC66A1LP, RAB40B, ADAMTS4, SNX25, CDKAL1, JUNB, VIPR1, GCAT,
YKT6, TOX3, DENND4C, ABCF2, GLT8D2, HHEX, ARHGEF40, PLEKHS1, USP22, GGCT, NRXN2, RAI1, SMARCAL1, DDX31, EZH1, TM2D1, IFTAP, SMIM20, CSF2, C5orf63, NOL10, RAB18, SAMD15, ACOXL, ATAD2B,
HSDL2, HOPX, ATF1, USP33, WT1, MINDY4, CYP2E1, DUS2, CREB3L2, CLDN23, NAALADL2, GPR180, RAB15, TDRKH, FHOD3, LOX, ZNF615, IGKV6D-41, SRRT, UBE2B, RNF123, KDELR3, ATP6V1E2, SLC30A4, RPP40,
FN3K, FBLN5, MGME1, VAMP3, IGSF9B, HSD11B1L, PDE7B, RUSF1, KDM1A, SSBP4, YIF1A, RIPOR1, DNAH11, SNU13, RAB33B, MKRN2, CD68, GSDMC, ACTL6B, TRIM40, CORO1A, SLC20A2, ERVFRD-1, PLEKHB1, LCK,
ANKZF1, ZNF627, HSPA13, STAR, SIKE1, CYP39A1, CHRNB2, ADISSP, MTHFD1L, VNN2, ZBTB35, PARP15, C1QTNF1, CCNE2, SERTAD3, EMX2, CTNNB1, KLF5, RPAIN, TPMT, C1RL, ADAMTS1, RAD23B, RNF138, MBNL3,
CACNA2D1, TBC1D1, CUL7, UBR4, KMT5C, PLA2G12A, TRAM1, BIN1, RTN4R, ADAMTSL3, NIPAL3, USF3, VKORC1L1, NDUFAF7, NDUFA8, ACAA2, ZC3H7A, CDH4, PARN, CHST13, BCL7A, ANKRD13C, SBF2, SQSTM1, STMN3,
HSPA1B, POLR2I, RUBCNL, RSKR, GLDC, VWA8, MYD88, PABPC1L, PROB1, ADAMTS15, VPS45, ARCN1, LDLRAD4, ADAM9, CAND1, TAF3, RSPO2, BUB3, RPL18, NT5DC4, SOCS3, B4GALT5, RRAGC, APEX2, BAZ2A,
CHMP2A, CBL, C1orf226, TAPBPL, TRIB3, DERPC, TMEM105, SPPL2B, IMMT, CAAP1, NCKAP5L, WDR89, COL8A2, ADM, B3GNT8, POLDIP2, NUDT21, MAIP1, TPRN, GNA11, VPS26B, ARHGAP10, TSPAN32, ZNF263, AGA,
WNT4, GATC, ABCA12, MSTN, ATF7-NPFF, PRSS35, MAPK3, SLC25A18, ZNF444, TRAV3, TNS3, NKX2-5, DLG2, SMPDL3A, STRADA, CFAP97, H2BC14, LPAR6, ITGA1, BACH1, RALYL, PPP1R13B, PAMR1, MYH15, RPS15,
OBSCN-AS1, BIK, FRMD3, PIGC, CXCR3, ZNF721, C1orf50, INHBA, AIG1, MZT2B, DIPK1B, CFAP144, MSRB1, TRAK1, DAP, FBXL3, RHOF, SUDS3, SNTG1, ST8SIA2, TMEM217, DPEP2, TSSK3, EPM2AIP1, DEPDC7,
MRPL4, IER5L, H2BC26, AGO1, ADI1, SLC35D2, ATP9B, JPH1, NR1I2, NKX2-1, CENPU, ACSM5, PROS1, NHSL2, CORO1B, MAPRE1, SERPINA11, FLNB, TSPAN14, C2orf15, SERPINB5, KNG1, MMAB, TAOK2, SLC27A4,
TCOF1, WNK4, OGFOD2, CCNL1, FBLN1, ZBED5, PTPN11, RPL24, PPP1R14A, PRORP, PIWIL2, CAB39, ACSM1, RAB2A, LRRC75B, TRAPPC2, HNRNPA1, NRDC, SLC7A10, TENT4A, CCDC85C, SEPHS1, PSD4, FARP2, DCTN3,
LGALSL, ZFP37, MFHAS1, ZNF134, CHAC1, AMBRA1, SLC9A5, GALNT10, CYP51A1, IGF2R, GRIP2, SH3BP2, SARNP, PSMB9, TAOK3, PPARGC1B, UBE4B, ATP5MGL, MAOB, PHF8, ST3GAL1, LARS2, LINS1, OGFOD1, WDR62,
RBM12, PGS1, VSNL1, PSMD14, GLA, BLZF1, CCDC124, MBP, CDK5RAP2, APOL6, IDH3G, NELFA, PLEKHA8, SDK2, RNF40, ZNF37A, BBOF1, PDP2, SLC9A8, HOXA11, CAGE1, RBM38, ICAM1, TRIP12, KLHL29,
MINDY3, TULP4, RPS27A, ING5, TLCD4-RWDD3, CSMD2, GDF6, RAB42, TUT7, MRPL2, SWAP70, CA11, PREPL, RBM34, SRF, RREB1, PRDM5, MICOS10-NBL1, FAM171A2, ALDH2, WDR20, RAB27A, GTF2H3, ARHGEF19, PALM2AKAP2,
STIP1, ELAC1, ZBED11, HAPLN3, RC3H2, EEF2, RP9, TLE4, M6PR, TANC2, RAB3A, ASB7, VPS39, FRRS1, CA10, GGNBP2, AP1G2, PRRG2, ARHGEF12, ACVR1B, RNASEK, CYB5R5, DISC1, SIVA1, HMSD,
PSPH, PISD, DOCK4, FBXO24, GTF3C3, MRPL42, CAST, NPTXR, DOCK9, BRCA1, KCNC1, MPP1, C15orf40, SELENOS, VCPKMT, FOSB, POLA1, FBRSL1, APOA2, SSC4D, MAGOHB, RER1, FBXL13, MAPK7, CYB5R2,
INO80, GAA, ZFPM1, MMP24OS, TH, CYP1A1, TMC4, SKP2, CRYBG1, RSRP1, DDX1, TMCC3, TRPC1, RAN, PPP6R2, CSPG5, RIMS4, HYAL2, ZNF12, DECR1, ERG, CYP20A1, ACOX1, CCDC86, FAM184A,
CCNP, TAF4B, SLC66A1, AIMP1, CPA3, ZNF717, GRM6, ZFP36, BGLAP, NTN1, IGFBP6, PRKAR1A, UBA3, NDUFA6, PGBD1, COPB2, LHPP, BARHL1, SNX4, SLC6A16, RBMX2, EYA4, ACACA, KLF10, ZNF169,
FAM229A, H1-3, LDHD, PRR3, TBX20, SULT4A1, VSTM2A, CCDC154, VEZF1, DLG4, BATF2, SMU1, MCOLN2, CSRP1, IRX4, C1R, KIF5C, SPAG5, ABCB1, GGT5, HTR1A, COL13A1, JMJD4, DEF8, MAMSTR,
MCRIP2, SLC12A9, RPS6KA4, FBXO21, MUSTN1, IKZF3, KCNV1, SET, CSDE1, TPM2, C12orf43, SLC38A4, RGR, MAD1L1, ATG2A, APOL1, CARD10, STN1, MIER1, TNNC2, PTPN4, AUP1, RALGDS, MYOM3, CPED1,
MAP2K2, GPALPP1, GGT6, ABHD16A, DHRS1, TUBGCP2, MARCHF10, MOSPD3, ACOT6, OTX1, NGLY1, PTTG1, REST, STX8, SLC12A4, SLC34A1, GSTP1, ITGAL, TSSC4, IRX2, ADGRL1, OCIAD1, SH3TC1, BDH1, ENO1,
ZNF213, EIF1B, TTLL11, FGF20, PRMT9, ARMC2, SF3A3, ANKAR, SYTL4, BAG5, COA4, BARX1, LYPLA1, CLSTN1, C10orf90, DRC9, CST9, ESRP2, CACNA1D, SRRM2, SFXN3, KIF22, USHBP1, ZNF646, MBD3,
SLC34A2, ALCAM, TBC1D24, PTP4A2, HOXA3, PSMD2, PRAM1, PRICKLE3, CYGB, DIRAS2, LAMTOR3, RCHY1, TULP3, TCAP, ZNF304, POC5, JPT1, ALDH1A2, TMEM198, LIPE, ANGPTL2, HOXB9, ZSCAN16, DUSP14, CANX,
NPIPB2, SLC2A4RG, PNN, RGS11, DOK4, CTNND2, BLTP3B, EREG, ARL2BP, HHIP, RAB32, SHISAL2A, EARS2, ARID2, RBM15B, HLF, MEF2D, CEP68, FZD3, NUP58, PIAS2, PROCA1, RBM10, GAS2L3, ACSS2,
EPHX1, HMCN2, ZNF184, WDR5, LZTS2, POLR2M, ZNF785, STAT1, H2AC4, NQO1, ENPP4, PITHD1, ARL5A, GLOD5, KCNK12, SLC4A11, PCDH19, YPEL2, TARBP1, DYSF, DYNC2H1, NHLRC2, AGPAT1, GJB4, ANTXR1,
POLR3E, CEP152, STS, NINL, MYOCD, SMPD3, ZNF443, AKAP7, SMIM22, LGR4, SHANK3, STOX1, MGAT5, NHSL3, FMO1, CDK3, MAP3K20, BMERB1, C6orf136, AGPS, WDR25, DTNBP1, KRT4, ITGB3BP, CFAP96,
SLCO1B3, MTM1, CDK2, POLDIP3, KANK4, SUZ12, USP1, SLC35A1, GNAZ, CEP120, TRAPPC11, OSBPL2, SLC25A24, LYZ, PXK, ZNF398, SI, CTNNA1, CYRIB, ST3GAL5, KIAA2012, PVRIG, ITM2C, CACNA1H, PURA,
DLST, ATP5MG, ZNF503, RFWD3, MTG2, THAP4, CPEB2, SLC25A45, APOBEC3C, LPCAT3, ARHGAP5, PHTF2, SLFNL1, RAB28, VASN, CCDC157, ZNF45, AKR1C1, MAF1, LMF2, ANKRD12, NOMO2, RILP, NXPH1, ARSD,
PM20D2, TSPAN5, CH25H, GRM8, TBC1D10B, CD1C, F12, FAM174B, GFUS, CPN1, TMEM216, HPS6, FBXO45, ANKRD37, ZNF516, VPS26A, HSH2D, SLC6A6, SGK3, SLC10A3, RET, PIGX, PRKCB, DHRSX, USP13,
EID2B, SFT2D2, BZW1, TMEM14C, RAP1GDS1, MAP3K11, COL4A2, C9orf85, ZNF114, ATXN7, AKTIP, ZNF266, TVP23C, SUCO, C5orf47, ZMYND10, SF3B2, AJUBA, TMC1, SCARB1, EMC4, CRACR2B, MTR, SLC38A1, SGCB,
WDR19, TAP1, HIF1A, RAB39A, SCAMP5, TARS1, MRPS26, CENPV, WFDC2, TMEM185B, DIP2B, GTPBP3, ARHGEF4, SPCS3, NEUROG2, LPIN3, TXLNG, AK1, MYPOP, LDHC, TMEM232, BCL2L12, DZIP1, NIPAL1, CDK9,
BMP8A, PTRH2, ZNF772, GPS1, PHF20L1, NMU, TINCR, SETDB1, ADCK5, CYTH1, AVIL, FBLIM1, C2CD2, QRFP, ARHGAP19, TXNRD3, AGR3, NR1H2, MRPL48, ZNF420, EMC1, LYPD5, KIAA1671, PIK3CA, ADCY6,
LRP8, TMEM129, ALK, TRIM32, BUB1, AQP1, CABP1, GRPR, F7, NKIRAS1, SENP1, ANKRD18B, NGRN, OSBP2, KRABD4, ENPP1, HRC, MEF2B, ADGRA3, FOXM1, STK11IP, FEM1B, SEC23IP, SLC14A1, ALKBH7,
C17orf100, IQGAP1, SLC30A6, ADAM8, PIGB, NAP1L5, FCHSD2, EIF4E1B, SPNS3, SYNGR1, TWSG1, CIAO3, DAPL1, FBXL12, CCDC116, LRIG1, IFT46, SOX15, MACROD1, FBH1, KCNQ2, CFDP1, NEUROD1, VGLL4, SP140L,
ATP13A3, SLC25A29, SECTM1, UGDH, BCL9L, ULK3, LYSMD1, ADIPOR1, IL6R, RBM48, PDZD8, PBK, WWC3, CDKN2D, NEDD4L, FAM124A, FAM234B, KRTAP24-1, RPL27A, CDC42EP4, RCBTB1, PTCH2, CDK2AP2, CDON, MYH7,
TIMP4, TMEM65, LMF1, EDN1, APOC1, ZDHHC12, SLC44A3, ZNF496, PAPLN, MX2, TPT1, PIWIL4, TRAF1, TYW1B, CA12, SOCS1, AMOTL2, CST9L, ACTN3, GPATCH11, RGS2, QRFPR, ST8SIA6, CRISPLD2, MPND,
C6orf141, ATP6V0A1, MTA3, MIOS, PSMA1, AP4E1, IFT57, CREG2, TNFRSF11B, QSER1, SOAT2, TRIM66, RAVER1, ACAD10, ABCE1, RBM7, C3orf52, CPN2, ZNF19, ZYG11A, TM4SF4, SLC50A1, NOL12, ENKUR, DNAJC13,
XPNPEP2, SEPTIN3, KIF7, IGFBPL1, CDKL1, TP53RK, RNF8, TEF, PSMB6, LIMS2, CD109, PRLR, DENR, FSD1L, RNPEP, SEC23A, SETDB2, EIF4G1, SLC4A9, RNF225, AGBL5, USP4, FUZ, ASB5, CREB3L3,
TERT, TFF3, FAAH, LY96, SIGMAR1, MEST, SHISA9, CTPS2, ERCC6, ARHGAP26, NBAS, TNS2, SLC5A2, LGI2, SPTY2D1, MRFAP1L1, KPNA6, LAPTM5, CDC27, CDC7, UBL4A, C15orf62, ANAPC5, FAM161A, DPH2,
METTL17, GPR173, ACTR1B, CNTD1, CCDC142, PDPK1, GDF1, NFATC2IP, MRPL3, PCSK7, MISFA, ATP5MJ, PPA2, MSL3, PDGFD, ZNF740, GPCPD1, KRT36, KIF18A, LRRN4, RPL10, TRIM27, THEMIS2, PIK3R2, BAIAP2,
FOXRED1, TUSC1, MARCHF8, HMGA1, IL36G, DEFB1, DOC2A, MRPL47, OSBPL3, SEPSECS, ACBD5, CYB561A3, ATAD3B, CTU2, IFT20, COBL, ZP3, NAT10, KLHDC10, ADRA1A, SLC47A1, ABCC4, PRKRIP1, ALDH1A3, FRAT1,
FAM114A2, ELANE, E2F1, CDS1, TEPSIN, RPA3, SLC25A11, UTP18, PSMC5, HK1, KRTAP1-4, PCYOX1, DNAJC17, PCSK2, CALML6, FUS, NFS1, PPP2R5C, MKKS, EEA1, HSD17B12, TMEM150B, MRPL38, SND1, TFR2,
RETREG2, ZBTB44, MAFK, EFCAB12, IRAK4, AKAP6, NAP1L4, XPO6, EML5, PIP5K1A, DGUOK, RECQL, SMG8, PPP1R9B, MT-ND4, TSR2, NUDCD1, AKR7A2, PXMP4, CRK, S100A4, ZNF219, NUDT17, SHISA6, TYMP,
RPL36A-HNRNPH2, ANAPC2, ELAVL1, DNAJC19, JAG2, CELA3A, MARCHF1, KCNH5, LRRC32, GCSH, PPFIA3, HES6, DNAH14, RPA1, CHST15, DPYSL5, FGF17, CTDSP2, FAM156A, VPS13D, PKLR, TRPV6, RPRD2, H1-4, NPAT,
MORN5, BNIP1, LMBRD2, POLI, FAR2, ADGRG1, SETX, ZKSCAN2, NCOA5, MATK, RPL22, RAB6D, RSPH3, ACYP1, ADAMTS13, FAM24B, SUGP2, SLC25A19, CBFA2T2, MAP7D2, BABAM1, PNCK, HNRNPA0, AIFM1, TFDP2,
RAD21, HGD, SLC2A1, RDH14, ERVK3-1, NFKBIZ, RPS6KB2, REPS2, GCLC, PRPF39, RFFL, EFCAB10, ORMDL3, KCNK6, DGCR2, DBP, PSMD9, JKAMP, DDAH2, HSD17B10, PUS1, RSF1, PDIA2, GDPGP1, EXOG,
BIN2, TIAM2, PPFIA4, PROKR1, RANBP2, ZNF709, JARID2, HNRNPH2, PITPNM2, PGAP4, PCDHAC1, UCHL3, ZNF510, IQCB1, PDGFC, GUSB, PRKD1, TSEN34, INF2, CENPM, ECI2, RNF126, ABRAXAS1, SRSF8, POC1A,
PCBP2, LRRN1, UBL3, CCDC61, FBXO10, KCNC3, PRRC2A, TGM5, SYT5, NEMP2, PRSS12, SRSF10, FAHD1, GPRC5B, SRGAP2C, ZNF547, C8orf44, SMIM14, HTR3A, PPIB, TRGV4, CTBP2, CFAP53, CEP126, ACTR2

Transcription factor: TFAP4 (transcription factor AP-4)
